X-linked thrombophilia due to factor IX defect
Homo sapiens, Rat Genome Database disease ontology annotations

A thrombophilia characterized by normal levels of F9 antigen, but very high levels of F9 activity that has material basis in hemizygous gain of function mutation in F9 on chromosome Xq27.1.

Identifier: DOID:0111899
Synonyms: THPH8; THROMBOPHILIA, X-LINKED, DUE TO FACTOR 9 DEFECT
Parent terms: is a X-linked monogenic disease; is a thrombophilia
Evidence codes: EXP inferred from experiment; IAGP association of genotype and phenotype

Genes annotated directly (1):
- F9 (coagulation factor IX): EXP from CTD; IAGP from ClinVar; IAGP from OMIM; 17 more
